Organism: Homo sapiens
Source: Enrichr library ARCHS4 TFs Coexp
Set type: genes whose expression correlates most with the named gene across public RNA-seq samples
Resource: http://amp.pharm.mssm.edu/archs4

Genes (299):
SNRPF, LSM5, NDUFV2, SNURF, FAM162A, NDUFAF2, PSMA3, COX5B, POLR2K, DGUOK, PFDN4, COX16, SUMO1, TIMM17A, COX6A1, NDUFB8, MRPL33, COX17, GMNN, EXOSC7, NDUFA3, BANF1, TIMM8A, RPLP1, MRPL18,
MRPS23, UBE2T, PDCD5, GTF2A2, MT-CO2, NDUFB4, ACOT13, LAMTOR4, NOL7, RPA3, SERF2, RPS27L, SARNP, KGD4, TIMM8B, PET100, SSBP1, POP7, MIF, MRPL17, ZNRD2, POLR2F, COXFA4, LSM6, MALSU1,
POLR3K, RPL21, PHPT1, SEC61B, FMC1, TIMM13, SERF1B, CNIH4, NOP10, BEX3, ATP5F1C, BRIX1, NHP2, PCLAF, CYCSP35, CKS2, SNRPA1, UQCC2, UQCC5, NDUFA13, NME1, UQCR10, LSM3, TOMM6, DAD1,
MRPL20, GNG5, SNRPG, COPS9, ATP5MC1, DYNLL1, CKS1B, UQCRQ, NDUFC2-KCTD14, RPL35, ATP5PF, SNRPE, CHCHD1, POMP, COA6, HMGN3, PSMA2, PSMA7, RPS28, LAMTOR2, ROMO1, HAUS1, C19orf53, EMC4, NDUFB10,
NDUFS6, DNAJC19, GAR1, PSMB1, MRPS21, MRPL13, COX4I1, NDUFA11, PFDN2, PSMB6, STRA13, SMIM26, KNOP1, SS18L2, PBDC1, ATP5MF, POLR2H, COX6B1, RPL15, TMEM258, NDUFS8, HIKESHI, PSMA4, MRPS28, NME2,
COA3, MTHFS, ATOX1, PARK7, EXOSC8, MRPL52, SPCS1, GPATCH4, NDUFS5, DPY30, SNRPC, SNRPD2, ATP5MK, ELOB, PTRHD1, SOD1, SNRNP25, GINS2, MRPS18C, NDUFA7, MRPL22, TOMM22, UQCRH, NAA38, PSMB2,
RPP21, RPL36, POLR2G, PSMB5, FKBP3, NDUFA1, ENY2, HINT1, COX8A, PSMA5, NDUFB2, FAM133B, MMACHC, CENPW, RP11-977G19.10, RPL36AL, GGCT, TATDN1, RPL22L1, SEM1, IFT25, SNU13, NDUFA2, NIFK, TXNDC17,
BUD31, RPL41, ATP5PD, HSPE1, RPL23A, CUTA, ATP5PO, PHB1, ATP5ME, ELOC, NEDD8, EMG1, ATP5MJ, GTF3C6, NDUFB1, POLR2J, ERVMER34-1, MRPL51, RPS19, ATP5MC2, PAM16, GLRX3, CIAO2A, NDUFA12, SUMO2,
PTS, H2AZ1, DMAC1, NDUFB11, PSMB7, RPL26L1, C11orf98, BOLA2, CTC-487M23.8, DCTPP1, TRMT10C, SF3B5, RFC4, CACYBP, RTRAF, MRPS24, LYAR, COX7C, POLR2L, EBNA1BP2, CISD1, TBCA, BCCIP, COA4, TRMT112,
NDUFB3, ATP5F1E, MRPL11, RPS14, MRPL36, MRPL32, RNF7, GCSH, SNRPB2, COX7A2, LARP7, METTL5, RPS27A, MRPL14, ANAPC11, TPRKB, MRPS17, PSMD7, SNRPD1, SNRPD3, COX7B, MRPL21, RP11-486M3.3, RBX1, EEF1E1,
SF3B6, NDUFB6, LSM7, RP4-613B23.5, RPS15, NDUFAF4, RNF181, MRPL27, TRAPPC2L, UQCR11, BOLA2B, RPL35A, WDR83OS, UBL5, HDDC2, MRPS15, ANAPC15, SMIM11B, MRPL39, SRP14, TIMM10, NDUFA6, TMEM14B, RBIS, MND1,
RAN, SSB, RAD51C, COX14, TOMM7, MRPS33, PIN4, NDUFC1, RPP30, SLIRP, MRPL57, ABRACL, RPL39L, ATP5IF1, CDC26, UCHL3, TOMM5, POLR2I, NDUFB7, UBE2L3, NDUFA8, NDUFB9, OSTC, NDUFAB1

Set: BOLA3 human tf ARCHS4 coexpression
